Organism: Homo sapiens
Source: DISEASES (Jensen lab), knowledge channel; confidence from 1 to 5

Genes annotated directly (1):
- ZAP70 (zeta chain of T cell receptor associated protein kinase 70): confidence 5, MedlinePlus

Term: immunodeficiency 48
A T cell deficiency characterized by a selective T cell defect where circulating T cells exclusively express CD4, CD3, and T-cell receptor-alpha/beta and not CD8 on their surfaces that has material basis in homozygous or compound heterozygous mutation in the ZAP70 gene on chromosome 2q11.2.
Identifier: DOID:0111943
Synonyms: combined immunodeficiency due to ZAP70 deficiency; IMD48; selective T-cell defect; STCD; ZAP70-related SCID; ZAP70-related severe combined immunodeficiency
Parent terms: is a autosomal recessive disease; is a T cell deficiency; is a severe combined immunodeficiency
